formyl
Homo sapiens, Harmonizome dataset GeneRIF Biological Term Annotations

Set type: biological term
Association: gene-biological term associations from literature-supported statements describing functions of genes
Measurement: association by literature curation

Genes (18):
PREX1, MAPK14, PLAU, HEBP1, CTSD, FCER1A, FPR3, ADCYAP1, ITGB1BP1, MMP9, FPR1, PLD1, P2RY2, FPR2, SAA1, DUSP3, PLD2, DHFR
